centriole-centriole cohesion
Xenopus tropicalis, Gene Ontology annotations

The cell cycle process in which the two centrioles within a centrosome remain tightly paired.

Identifier: GO:0010457
Parent terms: is a cell cycle process; part of centrosome cycle
Aspect: biological process
Evidence codes: IBA biological aspect of ancestor; ISS sequence or structural similarity

Genes annotated directly (4):
- sgo1 (shugoshin 1): involved in, IBA
- cntln (centlein): involved in, IBA
- rttn (rotatin): involved in, IBA
- cep44 (centrosomal protein 44kDa): acts upstream of or within, ISS | involved in, IBA
